# BMX (BMX non-receptor tyrosine kinase)

Organism: Homo sapiens
Source: KEA3, ARCHS4.coexp library
Content: genes co-expressed with the kinase across public RNA-seq samples

Co-expressed genes (300):
ABI3BP, ABTB1, ACVRL1, ADAM15, ADAMTS18, ADAMTS7, ADCY4, ADGRE3, ADGRG3, ADGRG6, ADGRL4, AFAP1L1, AKAP12, ALOX5, ANGPT2, ANKRD1, APLN, APLP2, APP, ARAP3, ARHGAP24, ARHGAP29, ARHGAP31, ARHGEF28, ATF6,
B4GALT5, BACE2, BCAR1, BCL6B, BCR, BGN, BMP4, BMP6, C1QTNF5, CALCRL, CARD6, CARD8, CAV1, CAVIN1, CCDC71L, CCL14, CCN2, CD177, CD59, CD9, CD93, CDC50A, CDH5, CEACAM3, CHPF2,
CHST15, CKAP4, CLDN11, CLEC14A, CLEC1A, CLEC4D, CNTNAP3, COL13A1, COL18A1, COL4A1, COL4A2, COL8A1, CPPED1, CR1, CRIM1, CSF2RB, CSF3R, CXCR1, CXCR2, DCHS1, DIPK1B, DNAJB4, DNASE1L1, DOCK6, DOCK9,
DYSF, ECE1, ECSCR, EDN1, EFEMP1, EGFL7, EHD2, EHD4, ELK3, EMCN, ENG, EPAS1, EPHB4, ERG, ESAM, ESM1, EXOC3L1, EXOC6, F2R, FAM124B, FAM157A, FAM43A, FAM74A3, FBLIM1, FCGR3B,
FFAR2, FGD5, FKBP1A, FLI1, FLNB, FLOT2, FLT4, FNDC3B, FOXC2, FPR1, FPR2, FZD4, GALNT1, GASK1B, GCA, GIMAP4, GIMAP6, GIMAP8, GLCE, GLT1D1, GNAI2, GNG11, GNG12, GRAP, HDAC7,
HECW2, HHEX, HHIP, HK3, HOMER3, HSPA12B, HSPG2, HTR1B, HYAL2, HYI, ICAM2, IFITM2, IFITM3, IL13RA1, IL33R, IL6ST, ISY1-RAB43, ITGA5, JAG2, JCAD, KANK3, KCTD12, KDR, LAMA4, LAMB1,
LATS2, LDB2, LDLRAD2, LILRA6, LILRB3, LIMK2, LOXL2, LPCAT2, LRP10, LRRC32, LRRK2, LTBP2, MAP3K11, MAP3K3, MBOAT7, MCAM, MCEMP1, MCTP1, MFNG, MGAM, MMP25, MMRN1, MMRN2, MNDA, MSN,
MSRB1, MTMR10, MTUS1, MXD1, MYCT1, MYH9, NADK, NAMPT, NBEAL2, NCF1B, NCF2, NFAM1, NHSL2, NID1, NLRC4, NRP2, NTN4, P2RY13, PADI4, PALM2AKAP2, PALMD, PCDH1, PCDH12, PDGFB, PEAR1,
PECAM1, PGLYRP1, PIR, PKN1, PLD1, PLSCR4, PLXNA2, PLXND1, PPFIBP1, PPM1F, PPP1R18, PPP1R3B, PRCP, PREX2, PROCR, PROK2, PRSS23, PRXL2A, PTPRB, PTX3, PVR, PXDN, PXN, RAI14, RALB,
RAMP2, RASGRP4, RASIP1, RASSF2, RGS3, RHOB, RHOC, RHOJ, RNF144B, ROBO4, RPS6KA2, S100A12, S100A8, S100A9, SASH1, SBNO2, SCARF1, SEC14L1, SELENON, SEMA3F, SEMA6B, SERPINE1, SHANK3, SHE, SHROOM4,
SIGLEC5, SIRPB1, SNRK, SNTB2, SOX17, SOX18, SOX7, SRPX, SRPX2, STEAP1B, SWAP70, TACC1, TAMALIN, TANC1, TAOK2, TCN2, TEK, TGFB1, TGFBR2, TGM2, THBS1, THSD1, TIE1, TINAGL1, TLN1,
TLR4, TLR8, TM4SF18, TMEM154, TMEM255B, TNFRSF10B, TNFRSF10C, TNFRSF10D, TNFSF18, TRAM2, TSPAN18, TSPAN9, TUBB6, TXNDC5, UBTD1, VASP, VEPH1, VNN2, VWF, VWFP1, WDR1, WWTR1, XPO6, ZDHHC18, ZYX
